# ABeta amyloidosis, Iowa type

Organism: Homo sapiens
Source: GenCC gene-disease validity submissions

Genes (1):
- APP (amyloid beta precursor protein): supportive (autosomal dominant, Orphanet) PMID:12557012

Identifier: MONDO:0017946
